# arylesterase activity

Organism: Danio rerio
Source: Gene Ontology annotations
Aspect: molecular function
Evidence codes: IBA biological aspect of ancestor; IEA electronic annotation

Catalysis of the reaction: a phenyl acetate + H2O = a phenol + acetate.

Genes annotated directly (3):
- pon3.2 (paraoxonase 3, tandem duplicate 2): enables, IEA
- pon3.1 (paraoxonase 3, tandem duplicate 1): enables, IEA
- apmap (adipocyte plasma membrane associated protein): enables, IBA

Identifier: GO:0004064
Parent terms: is a carboxylic ester hydrolase activity
